Organism: Xenopus tropicalis
Source: Gene Ontology annotations
Aspect: biological process
Evidence codes: IBA biological aspect of ancestor; IEA electronic annotation

Genes annotated directly (1):
- gja1 (gap junction protein alpha 1): acts upstream of or within, IEA | involved in, IBA

Genes annotated directly: acts upstream of or within, IEA (5):
dhh, efnb3, ihh, sh2d1a, shh

Genes annotated directly: involved in, IBA (34):
gja8, gjb3, fgfbp1, fgfbp2, panx3, gje1, adra1b, MGC69466, gjb1, adra1d, gja4, gja10, LOC101734565, XB5805949, gja4.2, panx1, gjb7, gjb2, gja7, gja3, panx2, fgfbp3, gja9, gjb4, adra1a,
gjc2, gjc1, gjd3, gjd4, gja5, pomc, LOC100494762, fjx1, gjd2

Further genes annotated to more specific terms (237):
adora2a, agrn, apba1, apba2, apba3, begain, c1ql1, c1ql2, c1ql3, c1ql4, c1qtnf3, cacnb1, cacnb2, cacnb3, cacnb4, cadps, cadps2, cbln1, cbln2, cbln4, cep89, cgas, chat, chrm1, chrm2,
chrm3, chrm4, chrm5, chrna1, chrna10, chrna4, chrna5, chrna6, chrna7, chrna9, chrnb1, chrnb2, chrnb3, chrnb4, chrnd, chrne, chrng, cnih3, cplx1, cplx2, cplx4, dagla, dedd2, dlg1, dlg2,
dlg3, dlg4, dmd.3, doc2a, doc2b, drp2, dtna, dtnb, elfn1, elfn2, exoc4, fam3b, fbxw8, fchsd1, fchsd2, gabbr1, gabbr2, gabra1, gabra2, gabra3, gabra5, gabra6, gabrb1, gabrb2, gabrb3,
gabrd, gabrg2, gabrg3, gabrp, gabrr1, gabrr3, glrb, gna11, gnai2, gnaq, gpr156, gria1, gria2, gria3, gria4, grid1, grid2, grik1, grik2, grik3, grik4, grik5, grik5l, grin1, grin2a,
grin2b, grin2c, grin2d, grin3b, grm1, hnf1a, hnf1b, hrh1, hrh2, hrh4.d1, hrh4.e1, hrh4.f1, hrh4.f2, hrh4.f5, hrh4.f6, hrh4.f7, hrh4.g1, hrh4.g3, htr1b, htr1d, htr1e, htr1f, htr2a, htr2b, htr2c,
htr4, htr6, htr7, htr7l, igsf21, insyn1, insyn2a, kcmf1, kpna1, lin7a, lin7b, lin7c, lman1l, LOC100486148, LOC100487782, LOC100488276, LOC100489755, LOC100490720, LOC100491227, LOC100494476, LOC100496115, LOC100496398, LOC100496796, LOC100497338, LOC100497949,
LOC101732933, LOC101735178, LOC116409541, LOC116410948, LOC116411746, LOC116411747, LOC116411748, LOC116411749, LOC116412604, mafa, napa, napb, nhsl1, nlgn3, npff, npy5r, otof, pdzd11, plcl1, plcl2, pmch, pnoc, porcn, prr7, prrt2,
ptprn, ptprn2, rab3gap2, rapsn, ric3, rimbp2, rims1, rims2, rims3, rph3a, rph3al, selenot, shisa7, slc17a6, slc17a7, slc17a8, slc18a3, slc30a8, slc5a7, slc6a2, slc6a5, snap23, snap25, snap29, snapin,
snca, sncb, sncg, spg11, stac3, stx1b, stx2, stxbp1, stxbp2, stxbp3, sv2a, sv2b, sv2c, syn1, syn2, syn3, syt1, syt10, syt11, syt13, syt2, syt3, syt4, syt5, syt6,
syt7, syt8, syt9, th2, unc13a, unc13b, unc13c, utrn, wls, XB5845204, znf385b, zng1a

GO term: cell-cell signaling
Any process that mediates the transfer of information from one cell to another. This process includes signal transduction in the receiving cell and, where applicable, release of a ligand and any processes that actively facilitate its transport and presentation to the receiving cell. Examples include signaling via soluble ligands, via cell adhesion molecules and via gap junctions.
Identifier: GO:0007267
Synonyms: cell-cell signalling
Parent terms: is a cell communication; is a signaling
Child terms with annotated genes: gamma-aminobutyric acid signaling pathway (14); signal release (59); paracrine signaling (1); synaptic signaling (218)
